# GTSE1

Organism: Homo sapiens
Source: miEAA, NPInter mature

microRNAs (2):
- hsa-miR-3167
- hsa-miR-876-5p
